ZFP92 (ZFP92 zinc finger protein)
Homo sapiens, ChEA3 tissue library, endocrine glands

Content: genes co-expressed with the factor in samples of this tissue

Co-expressed genes (300):
RP11-848P1.9, ARMH4, WDR89, OAS1, GBGT1, RP1-283E3.4, AC093642.5, CHL1, DHX29, MRPS9, C4BPA, SPAAR, MTX1, PHKG2, GADD45G, EHHADH, KCNC2, PITPNA, SYT9, TBPL2, ZC3H12B, DCC, RP11-606M12.1, ZDHHC12, AMPD3,
UTS2B, RP11-745A24.2, CYP4F22, ADGRG4, ZNF385C, RP11-560G2.2, CTD-2301A4.1, ZNF154, GCC1, GGTA1P, RP11-522B15.6, RP11-69M1.3, DHRS7B, KLRG1, MYB, CHRM2, ERVMER34-1, RP11-254B13.4, EHBP1, B9D1, PFN1P3, CDIPTOSP, TACR2, POLDIP2, RP11-280O24.3,
PFN1P8, ZNF584, TLR6, PPP1R14A, LYSET, ZBED1, CTC-512J14.7, TBC1D27P, NSUN6, FAM174C, ZNF492, RP11-1223D19.1, VMAC, OOSP1, DGUOK, DUXAP7, ENTREP3, FAM204A, XXBAC-BPG181B23.6, NUCLEOLINP1, NGEF, CACNA1G, MRPL24, SRRD, ZNF404,
TRPC5OS, EIF4E2, DNAJB8, CST13P, HFE, HDHD5, CSPG4P5, NDN, ZBTB45P1, TSSK1B, ACSS2, CTD-2062F14.2, RP11-27I1.4, RP11-746M1.2, ATP8A2P1, MIPEPP3, PDZK1P1, PINK1, KRTAP5-2, RPSAP65, AC213203.1, PIGW, ZNF425, RP11-73B2.6, ADPRHL1,
RBMY1A1, ATXN3L, NDUFA8, RPS21P4, RP11-408E5.4, MTCO1P14, ENPP7P3, RP11-266K4.1, OR7E101P, USP38, RP11-206L10.8, AKAP4, RP11-131M6.1, H3-4, PRSS51, DPYS, ALDH8A1, REP15, PTCHD3P1, FAM236A, KIAA0040, HSFY2, CCPG1, OR5AK2, GRIA3,
SVIL2P, OSBPL6, RP11-77K12.5, C16orf82, RP11-645C24.4, DNASE1L3, CYP4A26P, RP11-204M4.2, MYOZ3, RP11-795F19.5, PRB3, LY6L, RP11-23J9.6, RP11-369J21.13, RP11-903H12.5, AC092835.2, ZP3RP, RP5-905H7.10, GRIP2, BMS1P21, DEFB109D, RP11-322N21.2, RP11-96L14.8, CTD-2184D3.1, RNASE11,
PPP1R2P1, RNASE2, DEFB109A, HNRNPA1P40, C1QTNF9, CTD-2547E10.6, CLDN34, RP5-937E21.8, RP11-672F9.1, HDAC4, TP53TG3, CXorf51B, ADAM7, PPP1R2B, SLC25A24P1, PGBD4P3, RP11-402G3.5, COCH, RP11-574E24.3, CFAP99, RP11-303G3.6, CCDC179, ENPP7P4, ZNF705A, DEFB109B,
GREP1, NBPF5P, PPP1R2P2, VXN, ADAM5, RP11-368M16.7, HCG27, BP-2171C21.2, LBX1, RP1-172N19.1, RP3-465N24.5, RP11-402G3.3, RNY4P13, AC096579.13, ZCCHC18, XX-FW81066F1.2, DDN, LIAT1, CA14, CH17-472G23.1, RP11-249L12.1, RP11-495P10.10, ANKRD62P1, RP11-794P6.2, FAM90A2P,
UGT2B17, RP11-403I13.4, RP11-84A14.6, PFN1P10, ACSM5P1, MBL1P, RP11-209A2.1, RP11-382B18.5, AC010547.9, RP11-343C2.7, PARP4P3, MRPL35P3, CALML3, AL450992.6, MICE, FRG2KP, HCAR2, RPSAP41, HCAR3, TMEM202, RP11-157L3.6, OR6F1, SAA2-SAA4, ZC3H6, STAC3,
RP11-119D9.4, CD180, RP11-141C7.5, MCHR2, TRBV27, GS1-600G8.4, OR2C3, XXBAC-BPG32J3.20, OR6M3P, RP11-55J15.2, OR6E1P, PFN1P6, CTD-2313N18.7, TTC4P1, RP11-262H14.11, WASL, BMS1P3, RP11-702H23.2, FAM216A, MSANTD1, RNASE4, COL21A1, CATSPERZ, CAPN3, FAM90A26,
TUBA3C, RP11-885B4.2, OR10R3P, RPL23AP51, CDR1, CTD-2285G11.1, NBPF4, RP3-370M22.8, SCAMP1, TRGV2, RP11-322E11.6, OFD1P6Y, GPR12, TDH, ZNF705EP, ANTXRL, RP11-506K19.1, SYNM, IFITM4P, ZBTB32, LILRA3, OR10R2, IL21, SCML4, ADRB3,
RP11-104H15.12, RPL23AP1, RP11-307N16.6, AC108938.5, KLRA1P, AC027682.1, RP11-265D19.6, FAM238A, RP11-382D8.5, CACNA1F, HMCN2, ALX3, LMAN1L, TRGV3, MMP12, IQCF5, AC007875.2, AP005242.1, RP11-123K3.4, PPP1R2, AC098826.5, RP11-23J9.7, ACOT6, ENPP7P1, OR10G2
